island
Homo sapiens, Harmonizome dataset GeneRIF Biological Term Annotations

Set type: biological term
Association: gene-biological term associations from literature-supported statements describing functions of genes
Measurement: association by literature curation

Genes (192):
HTATIP2, LEPR, GSTT1, CDH1, MSH2, TFPI2, ESR1, IL1B, CDH11, STK4, CHD8, CRABP2, CASP8, CD38, ADAM33, FTO, NPC1, GJB2, FEN1, RASL10A, PAH, IL18, PRDM5, RAPGEF1, TOX2,
COL1A1, FOXP2, FUT4, SOCS1, WT1, PRDM2, PPP1R13B, ABO, SFN, SBSN, ABCC11, PDCD4, IGF2, HOXB4, CCND1, DAZ1, PTGS2, MIR34C, PEG3, NT5E, ERCC1, RASSF1, WWTR1, CHD7, POU2F1,
IL17A, BRAF, LRP1B, PYCARD, NLRP3, TBX3, PGR, DIRAS3, DNMT1, GADD45A, ONECUT2, SNCG, CXXC1, PCDH17, CILK1, EXT1, DAPK1, TERT, PTPRR, L1TD1, HNF1B, SELE, OPCML, EPHA7, MTHFR,
MYC, DNMT3L, CDKN2A, DLC1, NR3C1, IDH1, CTCFL, RARB, SCGB3A1, DRD4, MTSS1, CACNA1G, NOD1, MIR373, CDKN1A, IER3, TARDBP, APC, IL1A, GATA2, STK11, SLC6A4, CD44, SOX10, MIF,
HRAS, CTCF, ESR2, MAEA, MIR34B, SLIT2, MAST2, PLK2, BRCA1, BAZ2A, DNAJC24, MIR31, ITGA4, SLC2A9, CDKN1B, HBA2, EFS, CDX2, TBX2, ABCG2, TMEM43, MT3, EN1, ZIC4, XRCC1,
HINFP, BAX, TP53BP2, PRTFDC1, BTG4, WRN, HFE, POU3F1, XRCC5, TULP1, MIR148A, TGFBR2, GSTM1, KRAS, MTRR, CXCL8, CACNA1F, RB1, SHMT1, MYOC, CAT, BNIP3, GRK5, C9orf72, VPS13B,
ZBTB17, B4GALNT2, CACNA2D3, MYD88, AMACR, TSPYL5, IGFBP7, GSTP1, HLTF, DNMT3B, G6PD, PDHA2, SP1, EGLN3, FHIT, CYP19A1, RUNX3, GGH, MGMT, IGF2R, CFAP69, KLK10, XAGE1B, CAV1, LGALS3,
CDH13, TES, IL17F, MIR141, CD86, FBXO9, MLH1, CDKN2B, THBD, CHFR, SOX7, MBD2, IL11, KIF21A, NR4A3, WIF1, STK3
